# snRNA catabolic process

Organism: Homo sapiens
Source: Gene Ontology annotations
Aspect: biological process
Evidence codes: IMP mutant phenotype; ISS sequence or structural similarity

The chemical reactions and pathways resulting in the breakdown of snRNA, small nuclear RNA, low-molecular-mass RNA molecules found in the eukaryotic nucleus as components of the small nuclear ribonucleoprotein.

Genes annotated directly (3):
- MTREX (Mtr4 exosome RNA helicase): involved in, ISS
- RBM7 (RNA binding motif protein 7): involved in, IMP PMID:25852104
- ZCCHC8 (zinc finger CCHC-type containing 8): involved in, ISS

Further genes annotated to more specific terms (2):
ZCCHC7, EXOSC10

Identifier: GO:0016076
Synonyms: snRNA breakdown; snRNA catabolism; snRNA degradation
Parent terms: is a RNA catabolic process; is a snRNA metabolic process
Child terms with annotated genes: nuclear polyadenylation-dependent snRNA catabolic process (2)
